Organism: Homo sapiens
Source: Enrichr library Enrichr Users Contributed Lists 2020
Set type: gene lists contributed by users
Resource: https://maayanlab.cloud/Enrichr

Genes (14):
MYO18A, RAE1, HMGXB3, WDSUB1, NUP188, DMXL2, MYH3, SMCHD1, CYTH2, COL12A1, SOS2, PIM1, POLE2, PTPRZ1

Set: SVNmanaussem dbsnplats2017
